Organism: Homo sapiens
Source: Enrichr library Rummagene signatures
Set type: gene sets mined from supplementary tables of open-access papers
Resource: https://rummagene.com/

Labelled down (191):
JUN, CHCHD7, SELENBP1, H3-3A, GBP2, TLE2, FBXO32, ARHGAP26, RMDN1, KLHL24, GSTM1, H2AC25, EXPH5, TSLP, RCN2, IL16, HMG20A, PPARGC1A, BBS4, BGN, HIGD1C, UBA7, OSGEPL1, PDGFC, SELENOP,
PRR15, BTG1, RPS18, MAMDC2, EYA2, RAB40AL, NPR2, TSPAN32, NAV2, RPS19, SERPINF1, EPSTI1, GFI1, PDE4B, MLLT3, LBP, MAF, SCAPER, SMPDL3A, FMO5, TCP11L2, ZC3H6, AKR1B10, RRAS, NEO1,
RPS24, PABPC4L, SPO11, ABCA1, RORA, SLAMF1, PATJ, ST3GAL6, MGST1, RGS1, FOS, RPS7, RPL18, NR3C2, NCEH1, PML, ROBO4, REPS2, BMF, PDGFD, CD79B, B2M, ABCG1, COQ8A, CLCF1,
RPS15, RARB, AKR1B15, IGF1, IER2, SPEG, RBM5, GIMAP6, SULT1A3, PLXNC1, CORO7, ADCY9, DUSP2, TMEM140, CLCA1, PINK1, MPG, RUNX1T1, LTBP3, LST1, APOE, IL18, NRXN1, KLF12, STXBP4,
UNC45B, PIK3IP1, RPS9, RAB6B, H3-5, VPREB1, CCDC69, GIMAP5, GM2A, SLC66A3, ATP13A2, CTSF, RPL37A, PAFAH1B3, ANG, ISLR, ALDH1A1, IFI44, HOXB5, SULT1A4, VNN1, PNRC1, ZFP36, CNRIP1, HMGN3,
HACD4, GBP1, RRM2B, ART4, FABP4, ZFAND5, H1-2, MYO1F, HDAC11, NFKBIZ, PROCR, RAB37, RAB40A, RNASE6, DNTT, SULT1A1, RPL13, ADAR, VCAM1, RSAD2, GSAP, KAZALD1, IGDCC4, AFAP1L1, SIK1,
IFIT1B, FAP, H2AZ2, RAB40B, MXD4, N4BP2L1, UPP1, LTB, RWDD3, IRF6, IL15, OBSCN, GBP3, PDZK1IP1, MSI2, RAB43, PRTN3, CCND3, DUSP1, SLC15A2, BAZ2B, NFKBIA, CLEC1A, RBP1, CAMK2D,
CAVIN2, TRIM47, IFIT1, RPS10, SULT1A2, CDHR4, TNIK, NXNL2, JCHAIN, RAMP1, VDR, IGF2R, PHLDB2, GSTM5, DENND1C, RPL37AP8

Set: PMC9795334-mmc3.xlsx-Sheet1-HSC 24Hr DOWN
Study: PMC9795334
